Organism: Mus musculus
Source: miEAA, GO Annotations indirect mature

microRNAs (6):
- mmu-miR-1941-5p
- mmu-miR-19b-3p
- mmu-miR-223-3p
- mmu-miR-301b-3p
- mmu-miR-3090-3p
- mmu-miR-345-3p

microRNA set: response to caloric restriction (GO:0061771)
